# PTPN3

Organism: Homo sapiens
Source: Harmonizome dataset Pathway Commons Protein-Protein Interactions
Set type: interacting protein
Association: protein-protein associations from low-throughput or high-throughput protein-protein interaction data
Measurement: association by data aggregation

protein tyrosine phosphatase, non-receptor type 3. The protein encoded by this gene is a member of the protein tyrosine phosphatase (PTP) family. PTPs are known to be signaling molecules that regulate a variety of cellular processes including cell growth, differentiation, mitotic cycle, and oncogenic transformation. This protein contains a C-terminal PTP domain and an N-terminal domain homologous to the band 4.1 superfamily of cytoskeletal-associated proteins. P97, a cell cycle regulator involved in a variety of membrane related functions, has been shown to be a substrate of this PTP. This PTP was also found to interact with, and be regulated by adaptor protein 14-3-3 beta. Several alternatively spliced transcript variants encoding different isoforms have been found for this gene. [provided by RefSeq, Feb 2009] (NCBI Entrez Gene Database, 5774)

Genes (18):
- ADAM17 (ADAM metallopeptidase domain 17)
- CD247 (CD247 molecule)
- ERBB2 (erb-b2 receptor tyrosine kinase 2)
- GHR (growth hormone receptor)
- MAP3K7 (mitogen-activated protein kinase kinase kinase 7)
- MET (MET proto-oncogene, receptor tyrosine kinase)
- PRKD2 (protein kinase D2)
- SCN5A (sodium voltage-gated channel alpha subunit 5)
- SFN (stratifin)
- UBE3A (ubiquitin protein ligase E3A)
- VCP (valosin containing protein)
- VDR (vitamin D receptor)
- YWHAB (tyrosine 3-monooxygenase/tryptophan 5-monooxygenase activation protein beta)
- YWHAG (tyrosine 3-monooxygenase/tryptophan 5-monooxygenase activation protein gamma)
- YWHAQ (tyrosine 3-monooxygenase/tryptophan 5-monooxygenase activation protein theta)
- YWHAZ (tyrosine 3-monooxygenase/tryptophan 5-monooxygenase activation protein zeta)
- ZAP70 (zeta chain of T cell receptor associated protein kinase 70)
- ZNF512B (zinc finger protein 512B)

Link: http://www.ncbi.nlm.nih.gov/gene/5774
